Organism: Homo sapiens
Source: Harmonizome dataset CTD Gene-Disease Associations
Set type: disease
Association: gene-disease associations by manual literature curation
Measurement: association by literature curation

Genes (8):
CXCL8 GJB2 TLR2 RELA CRYAB BAX TOB1 JUN

Gene list: Keratitis
Link: http://ctdbase.org/detail.go?type=disease&acc=MESH:D007634
